Organism: Homo sapiens
Source: Probes & Drugs

Targets (4):
- ALDH1A1 (aldehyde dehydrogenase 1 family member A1): biochemical pActivity 4.35
- SMN1 (survival of motor neuron 1, telomeric): biochemical pActivity 6.45
- FFP: biochemical pActivity 6.85
- RORC (RAR related orphan receptor C): biochemical pActivity 4.75

Compound: WAY-626122
